E2F1 21310950 ChIP-Seq MCF-7 Human
Homo sapiens, Enrichr library ChEA 2022

Study: PMID:21310950
Set type: target genes near binding peaks of a transcription factor in ChIP experiments
Resource: https://maayanlab.cloud/chea3/

Genes (858):
ABCB10, ABCD3, ABHD10, ABHD3, ACBD3, ACBD6, ACD, ACOT4, ACOXL, ACTL6A, ACTR1B, ADCK5, ADCY1, ADRA1D, ADRM1, AFG3L2, AGT, AK2, AKAP1, AKAP13, AKAP8, AKT1, AKT2, ALCAM, ALDH6A1,
ALG8, ALKBH5, ALLC, AMIGO1, ANK1, ANKRD11, ANKRD17, ANP32B, ANXA4, AP1S1, AP2S1, AP3B2, AP3M1, AP4E1, APEX2, APIP, ARHGAP1, ARHGAP19, ARHGAP21, ARHGAP25, ARL6, ARL6IP6, ARPC5, ARSG, ASAH1,
ASB3, ASNSD1, ASXL1, ATAD2, ATAD3A, ATF7IP, ATG10, ATG4C, ATIC, ATP2A1, ATP2B1, ATP4B, ATXN2L, ATXN7, AUP1, AURKB, BANP, BCL7C, BCOR, BMF, BOLA2, BRCA2, BRMS1L, BRPF1, BSG,
BTG1, BTNL8, BUB3, BUD13, CABIN1, CACYBP, CAD, CALM2, CALM3, CALML5, CAMKK2, CAMTA1, CAND1, CARD8, CASD1, CASP2, CASP6, CASP8AP2, CBS, CBX5, CCDC6, CCDC7, CCM2, CCNB1IP1, CCNE1,
CCNL1, CCNT1, CCT4, CD180, CD47, CDADC1, CDC20B, CDC23, CDC25A, CDC50B, CDC5L, CDC6, CDC7, CDCA5, CDCA7, CDCA7L, CDK10, CDK5RAP3, CDKN1A, CDKN1B, CDKN2D, CDT1, CEACAM5, CEBPD, CENPA,
CENPB, CENPH, CENPM, CEP68, CERKL, CHCHD3, CHD2, CHEK1, CHIC1, CHMP1B, CHRAC1, CHURC1, CIZ1, CLASP1, CLIC4, CLNS1A, CLSPN, CMBL, CMIP, CNBP, CNOT10, CNOT6, COBLL1, COG4, COMTD1,
COPS3, CORO7, COX17, COX8A, CPT2, CSTF2T, CTDSP2, CTDSPL2, CXXC5, CYCS, CYP1B1, CYP46A1, DBR1, DCK, DCP1B, DCST1, DDC, DDHD2, DDX11, DDX17, DDX23, DDX46, DDX54, DEK, DHRS1,
DHRS7B, DHX40, DHX9, DIAPH1, DMRT2, DMTF1, DMXL2, DNAJB6, DNAJC12, DNAJC9, DNMT1, DOK5, DONSON, DPYSL2, DSCAM, DTNBP1, DTYMK, DUSP2, DUSP4, DUT, DVL3, DYNC1H1, DYNC1LI2, DZIP1L, E2F2,
E2F3, E2F5, E2F7, E2F8, ECE2, EDAR, EDEM3, EED, EEF1E1, EFNA5, EHMT2, EIF2AK1, EIF2AK4, EIF5A2, ELL3, EMP2, ENSA, EPB41L2, EPB41L4A, EPC1, EPM2AIP1, EPS15, EPS8, ERCC1, ERH,
ESD, EXO1, EXOSC9, EZH1, EZH2, FABP5, FAM111A, FAM111B, FAM76B, FANCA, FANCC, FANCD2, FANCG, FASTK, FBL, FBXO10, FBXO33, FBXO5, FBXO9, FCHSD2, FGD2, FGD6, FGF12, FHOD1, FIBCD1,
FIP1L1, FKBP5, FKBPL, FLAD1, FLRT2, FNDC3B, FNTA, FOXK1, FSD2, FUS, FYTTD1, FZD5, GART, GAS1, GAS2, GAS2L1, GATA5, GCC1, GCDH, GCH1, GDI2, GFM2, GGT6, GINS1, GINS2,
GINS3, GLI3, GLRA3, GLRX2, GLT8D1, GLYATL1, GMNN, GMPS, GNG8, GORASP2, GOT1, GPAA1, GPBP1, GPD2, GPR132, GPR39, GRM4, GSK3A, GTF2A1, GTF2F2, HCFC1, HCN3, HCN4, HECTD1, HELLS,
HES1, HEY1, HIF1A, HIVEP1, HLCS, HM13, HMGA1, HMGB2, HOXD8, HP1BP3, HSPA2, HSPBAP1, HUWE1, ID3, IDE, IER5L, IFIH1, IFNAR1, IL33R, IL4I1, ILF3, ILKAP, ING3, INSIG2, INTS4,
INTS7, IPO11, IPO7, IQCB1, IQCK, IQSEC1, IRS1, ITGB1, ITGB1BP1, ITPKB, IWS1, KATNAL1, KBTBD2, KBTBD4, KBTBD6, KBTBD7, KCNC3, KCNMB3, KCNN4, KCNS3, KCTD1, KEAP1, KIAA0232, KIAA1143, KIT,
KLF1, KLF9, KPNA2, KRT8, L3MBTL2, LAGE3, LAMP2, LATS1, LCMT2, LEMD3, LHX1, LHX2, LHX4, LIG1, LIN9, LMBRD2, LMNB1, LMNB2, LOXL3, LRBA, LRIG1, LRRC1, LRRCC1, LRRFIP1, LSM6,
LTBP4, LUC7L, LUC7L2, LUZP1, LYN, MAK, MAN1A2, MAN2A1, MAPK6, MARVELD3, MAT2A, MATR3, MBD2, MBD4, MBNL1, MBNL2, MBNL3, MCEE, MCM2, MCM3, MCM5, MCM6, MCM7, MDM2, ME3,
MED18, MEF2C, METTL2A, METTL2B, MFAP1, MFGE8, MGST1, MGST3, MIF, MIS12, MLPH, MMAB, MND1, MNS1, MNT, MOCOS, MORF4L1, MPDU1, MPPE1, MRPL12, MRPL13, MRPL42, MRPL46, MRPL53, MRPS23,
MRPS31, MSH2, MSH5, MSH6, MSI2, MSX2, MTF2, MTHFD1, MTHFR, MTR, MTX2, MXD3, MYC, MYCN, MYL6B, MYO6, N4BP2, NAB1, NASP, NBN, NCAPD3, NCAPG2, NCAPH2, NCOA3, NDUFS6,
NDUFV3, NF2, NFATC2IP, NFE2L2, NFIA, NFIB, NFIC, NGRN, NHLRC1, NID1, NIPBL, NME2, NME6, NOLC1, NOX5, NPNT, NR2C1, NR2C2, NR4A2, NR6A1, NRP2, NTRK3, NUAK2, NUBP1, NUBP2,
NUCB1, NUCKS1, NUCLEOLIN, NUMA1, NUP153, NUP155, NUP160, OAS3, ODF1, OIP5, OSBP, OSBPL10, OSBPL6, OTUD7B, OXCT1, P4HB, PABPN1, PADI6, PAPOLA, PAQR4, PARD6B, PARP4, PAWR, PBK, PBX3,
PCNA, PDE8A, PDHA1, PDXK, PELP1, PER2, PER3, PEX1, PEX10, PFKFB4, PFN1, PFN4, PGD, PGLYRP1, PHF20, PHF5A, PIGQ, PIK3C3, PIN1, PKMYT1, PKN2, PLA2G2E, PLAA, PLCL2, PLD1,
PLEKHJ1, PMVK, PNN, PODXL2, POLA2, POLD1, POLD3, POLE, POLE2, POLE4, POLI, POLR1E, POLR3F, PPARG, PPAT, PPIC, PPIG, PPM1B, PPM1G, PPP1CB, PPP1R3D, PPP1R8, PPP2R2A, PPP2R5A, PPP2R5E,
PPP5C, PRAM1, PRDM16, PRDM7, PRKAG2, PRKDC, PRRG2, PSD4, PSMA1, PSMA6, PSMC3IP, PSMD5, PTGES2, PTK2B, PTMA, PTPDC1, PTX3, PUM2, QPCTL, QSER1, RAB8A, RABGAP1L, RABIF, RAD23B, RAD50,
RAE1, RANBP17, RANBP2, RANBP3, RANBP9, RASAL2, RASGEF1A, RAVER1, RB1, RBL1, RBM12B, RDH10, RDX, REL, RFC3, RFWD3, RFX1, RHPN2, RIMS1, RIOK2, RIPK1, RNASE4, RNASEH2A, RNF125, RNF138,
RPA2, RPA3, RPL14, RPL23A, RPLP2, RPP30, RPS20, RPS24, RPS3A, RPS6KA1, RPS6KA5, RRBP1, RRM1, RRM2, RSU1, RTN1, RUSC2, S100A10, S100A13, SAC3D1, SAP130, SART3, SCLT1, SCLY, SCN3B,
SCN8A, SCNN1B, SCO1, SCO2, SCRN1, SDK1, SEC14L1, SEC22C, SEC31A, SEC61G, SEH1L, SEL1L, SERBP1, SERINC2, SERINC5, SETD7, SETMAR, SF3B1, SFMBT1, SFN, SFXN5, SH3BP4, SHC3, SHMT2, SIN3A,
SIPA1L1, SIRT2, SIX4, SLC11A1, SLC12A4, SLC16A2, SLC16A6, SLC1A2, SLC1A5, SLC20A1, SLC22A17, SLC22A4, SLC25A11, SLC25A14, SLC25A19, SLC25A36, SLC31A1, SLC35A1, SLC3A2, SLC45A3, SLC5A6, SLC7A6OS, SLCO4C1, SMARCA4, SMARCB1,
SMC1A, SMC3, SMC6, SMPD4, SMYD5, SNAP29, SNAPC5, SNIP1, SNRPA1, SNRPB, SNRPD1, SNRPE, SOAT1, SOX3, SOX4, SOX5, SP3, SP5, SPEN, SPHK1, SPPL2A, SPRY4, SRP54, SSBP4, SSRP1,
ST7, STAG1, STARD3NL, STAT1, STAU1, STC2, STIL, STIM2, STK35, STT3B, STX11, SUGT1, SUMO1, SUV39H1, SUV39H2, SYNE2, SYVN1, TAF11, TAF4, TAF6, TAGLN2, TANC1, TANK, TAOK2, TATDN2,
TBC1D15, TBCD, TCEA3, TCHHL1, TCHP, TCP1, TERF1, TEX9, TFAP2A, TFAP2C, TFDP1, THAP1, THAP10, THAP8, THOC1, THOC2, THUMPD2, TIMELESS, TIPIN, TJP1, TLE1, TLE3, TMED3, TMEM106A, TMEM106C,
TMEM109, TMEM116, TMEM126B, TMEM143, TMEM14A, TMEM18, TMEM41B, TMEM62, TMEM63B, TMEM87B, TMEM97, TMPO, TNIK, TNPO3, TOP3A, TOPBP1, TP73, TPM3, TPP2, TPT1, TRIM26, TRIM39, TRIM41, TRIM44, TRIM45,
TRIM67, TRIM71, TTC21B, TTC33, TTC7A, TTC9B, TTLL4, TTLL7, TUBB6, TUSC1, TXNDC5, TYRO3, UBAP2, UBC, UBE2D2, UBE2E1, UBQLN1, UGP2, ULBP2, UNC45A, UNG, USP37, USP46, USP51, USPL1,
VAC14, VIT, VPS13A, VPS13C, VPS29, VPS37C, VRK1, WDR19, WDR25, WDR90, WNT2B, XPC, XRCC2, XYLB, YEATS4, YME1L1, YTHDC1, ZBED5, ZBTB1, ZBTB35, ZBTB4, ZBTB48, ZC3H10, ZCCHC13, ZCCHC7,
ZCCHC8, ZCWPW1, ZDHHC20, ZFP90, ZFYVE27, ZMYND19, ZNF101, ZNF133, ZNF142, ZNF184, ZNF2, ZNF219, ZNF260, ZNF274, ZNF367, ZNF394, ZNF503, ZNF524, ZNF536, ZNF592, ZNF598, ZNF615, ZNF638, ZNF644, ZNF653,
ZNF687, ZNF704, ZNF706, ZNF718, ZNF75A, ZNF766, ZNF768, ZNFX1
